Organism: Homo sapiens
Source: DisGeNET, all sources
Class: Finding

Score 0.1 to 0.3 (7):
FXN, GRIN2A, SATB2, SRPX2, CC2D1A, GATAD2B, FOXP2

Disease: Incomprehensible speech
UMLS: C1838027
